# abolished site-specific DNA replication termination at RTS1 barrier

Organism: Schizosaccharomyces pombe
Source: PomBase single-locus phenotype annotations

A cellular process phenotype observed in the vegetative growth phase of the life cycle in which site-specific DNA replication termination at RTS1 barrier in the mating type region does not occur.

Genes whose perturbation gives this phenotype (2):
- swi1 (replication fork protection complex subunit Swi1): swi1-111 (unknown, Not assayed or wild type, gel electrophoresis) PMID:12840005
- swi3 (replication fork protection complex subunit Swi3): swi3-146 (unknown, Not assayed or wild type, gel electrophoresis) PMID:12840005

Identifier: FYPO:0005356
Synonyms: abolished site-specific DNA replication termination at RTS1 barrier during vegetative growth; site-specific DNA replication termination at RTS1 barrier abolished
Parent terms: is a abnormal site-specific DNA replication termination at RTS1 barrier
